# mitotic spindle pole body duplication

Organism: Candida dubliniensis CD36
Source: Gene Ontology annotations
Aspect: biological process
Evidence codes: IEA electronic annotation

Any spindle pole body duplication that is involved in the mitotic cell cycle.

Genes annotated directly (2):
- CD36_29310 (centrin): acts upstream of or within, IEA
- TUB2 (beta-1 tubulin): acts upstream of or within, IEA

Identifier: GO:1903087
Synonyms: spindle pole body assembly involved in mitotic cell cycle; spindle pole body biogenesis involved in mitotic cell cycle; spindle pole body biosynthesis involved in mitotic cell cycle; spindle pole body duplication associated with nuclear envelope involved in mitotic cell cycle; spindle pole body duplication in cytoplasm involved in mitotic cell cycle; spindle pole body duplication involved in mitotic cell cycle
Parent terms: is a spindle pole body duplication; is a mitotic cell cycle process
